Organism: Homo sapiens
Source: Harmonizome dataset HMDB Metabolites of Enzymes
Set type: metabolite
Association: protein-metabolite associations by manual literature curation
Measurement: association by literature curation

Genes (108):
AGK AKAP13 ARAF ARHGAP29 ARHGAP45 ARHGEF2 ARHGEF28 AWAT1 AWAT2 BRAF CDC42BPA CDC42BPB CDC42BPG CDIPT CDS1 CDS2 CEL CHPT1 CIT DAGLA DAGLB DEF8 DGAT1 DGAT2 DGAT2L6
DGKA DGKB DGKD DGKE DGKG DGKH DGKI DGKK DGKQ GAL3ST1 GMIP KSR1 KSR2 LIPC LIPE LIPF LIPG LPL MOGAT1 MOGAT2 MOGAT3 MYO9B PCYT1A PGS1 PITPNM1
PLCB1 PLCB2 PLCB3 PLCB4 PLCD1 PLCD3 PLCD4 PLCE1 PLCG1 PLCG2 PLCH1 PLCH2 PLCZ1 PLEKHM1 PLEKHM3 PLPP1 PLPP2 PLPP3 PNLIP PNLIPRP1 PNLIPRP2 PNLIPRP3 PNPLA2 PNPLA3 PNPLA4
PRKCA PRKCB PRKCD PRKCE PRKCG PRKCH PRKCI PRKCQ PRKCZ PRKD1 PRKD2 PRKD3 RAF1 RAPGEF2 RASGRP1 RASGRP2 RASGRP4 RASSF1 ROCK1 ROCK2 SGMS1 SGMS2 SLC27A1 STAC3 TNS2
TRPC3 TRPC6 TRPC7 UNC13A UNC13B UNC13C VAV2 VAV3

Gene list: DG(14:0/0:0/22:6n3)
Link: http://www.hmdb.ca/metabolites/HMDB55980
